# spina bifida occulta

Organism: Mus musculus
Source: Mouse Genome Informatics, Mammalian Phenotype annotations of single-gene genotypes

defective closure of the laminae of the vertebral column in the lumbosacral region without hernial protrusion of the spinal cord or meninges; the mildest, most common and often asymptomatic form of spina bifida, identified externally by a skin depression or dimple, dark tufts of hair, telangiectasis, or soft subcutaneous lipomas at the site of defect

Genes whose perturbation gives this phenotype (15):
- Apaf1 (apoptotic peptidase activating factor 1): Apaf1<fog>/Apaf1<fog> PMID:9216040
- Foxc2 (forkhead box C2): Foxc2<tm1Miu>/Foxc2<tm1Miu> PMID:9409679
- Gt(ROSA)26Sor (gene trap ROSA 26, Philippe Soriano): Gt(ROSA)26Sor<tm3(tetO-EGFP,-RNAi:T)Bgh>/Gt(ROSA)26Sor PMID:22995555
- Lasp1 (LIM and SH3 protein 1): Lasp1<Tg(Col1a1-lacZ)1Ngma>/Lasp1<Tg(Col1a1-lacZ)1Ngma> PMID:19378260
- Lrp6 (low density lipoprotein receptor-related protein 6): Lrp6<rs>/Lrp6<rs> PMID:15469977
- Nog (noggin): Nog<tm1Amc>/Nog<tm1Amc> PMID:16712836
- Pdgfc (platelet-derived growth factor, C polypeptide): Pdgfc<tm1Nagy>/Pdgfc<tm1Nagy> PMID:15361870; Pdgfc<tm1Nagy>/Pdgfc<tm1Nagy> PMID:23938297
- Pkd1 (polycystin 1, transient receptor potential channel interacting): Pkd1<tm1Jzh>/Pkd1<tm1Jzh> PMID:11689485; Pkd1<tm2Jzh>/Pkd1<tm2Jzh> PMID:11689485
- Rab23 (RAB23, member RAS oncogene family): Rab23<opb>/Rab23<opb> PMID:9250866
- sno (snubnose): sno/sno PMID:782223
- T (brachyury, T-box transcription factor T): T<c>/T<+> PMID:2658196
- Tgfb2 (transforming growth factor, beta 2): Tgfb2<tm1Doe>/Tgfb2<tm1Doe> PMID:9217007
- Traf4 (TNF receptor associated factor 4): Traf4<tm1Mrio>/Traf4<tm1Mrio> PMID:11943846
- Trpm6 (transient receptor potential cation channel, subfamily M, member 6): Trpm6<tm1.1Rws>/Trpm6<tm1.1Rws> PMID:19692351
- Tulp3 (TUB like protein 3): Tulp3<hhkr>/Tulp3<hhkr> PMID:19223390

Further genes annotated to more specific terms (1):
- Suz12 (SUZ12 polycomb repressive complex 2 subunit)

Identifier: MP:0005297
Synonyms: closed spinal bifida; cryptomerorrhachischis; hidden spina bifida; occult spina bifida
Parent terms: is a spina bifida; is a abnormal vertebral arch development
Child terms with annotated genes: diastematomyelia (1)
